Organism: Rattus norvegicus
Source: Alliance of Genome Resources disease annotations
Evidence codes: IEA electronic annotation

Associated genes (1):
- Nhs (NHS actin remodeling regulator): implicated via orthology, IEA based on NHS (Hsa), Nhs (Mmu)

Disease: Nance-Horan syndrome
A syndrome that has material basis in mutation in the NHS gene on chromosome Xp22 and is characterized by congenital cataract leading to profound vision loss, characteristic dysmorphic features and dental anomalies.
Identifier: DOID:0060599
Synonyms: cataract-dental syndrome; Mesiodens-Cataract syndrome; NHS; X-linked cataract, with Hutchinsonian teeth
Parent terms: is a X-linked dominant disease; is a syndrome; is a cataract; is a Tooth Abnormalities
